Organism: Danio rerio
Source: FishEnrichr library GO Biological Process GeneRIF
Set type: genes linked to the term through PubMed papers that mention both

Genes (12):
cyp26b1, ddx27, dusp6, hspb7, isl1a, nkx2-5, nkx2.7, smyd1a, tbx5a, vegfaa, wwtr1, zbtb16a

Gene set: striated muscle tissue development (GO:0014706)
